Relations of Homo sapiens MZF1 in MSigDB transcription factor motif sets, through Pathway Commons

MZF1 has its expression controlled by STAT5A.